allergic conjunctivitis
Xenopus tropicalis, Alliance of Genome Resources disease annotations

A chronic conjunctivitis that is an inflammation of the conjunctiva involing red, itchy, and watery eyes a resulting from an exposure to an allergen or an irritant.

Identifier: DOID:11204
Synonyms: Allergic Conjunctivitides; Atopic Conjunctivitides; Atopic Conjunctivitis
Parent terms: is a chronic conjunctivitis; is a Immediate Hypersensitivity
Evidence codes: IEA electronic annotation

Associated genes (24):
- ccl5 (chemokine (C-C motif) ligand 5): marker via orthology, IEA based on Ccl5 (Rno)
- ifng (interferon gamma): implicated via orthology, IEA based on Ifng (Rno)
- il10 (interleukin 10): marker via orthology, IEA based on IL10 (Hsa)
- il4r (interleukin 4 receptor): implicated via orthology, IEA based on IL4R (Hsa)
- irf1 (interferon regulatory factor 1): marker via orthology, IEA based on Irf1 (Rno)
- lck (LCK proto-oncogene, Src family tyrosine kinase): implicated via orthology, IEA based on Lck (Rno)
- LOC100485197 (mucin-2): marker via orthology, IEA based on MUC2 (Hsa)
- LOC100485356 (mucin-2): marker via orthology, IEA based on MUC2 (Hsa)
- LOC100485405 (mucin-2): marker via orthology, IEA based on MUC2 (Hsa)
- LOC100490280 (mucin-2): marker via orthology, IEA based on MUC2 (Hsa)
- LOC100492329 (mucin-2): marker via orthology, IEA based on MUC2 (Hsa)
- LOC100494743 (intercellular adhesion molecule 5): marker via orthology, IEA based on ICAM1 (Hsa)
- LOC100494747 (mucin-2): marker via orthology, IEA based on MUC2 (Hsa)
- LOC100494903 (intercellular adhesion molecule 5): marker via orthology, IEA based on ICAM1 (Hsa)
- LOC100497756 (mucin-2): marker via orthology, IEA based on MUC2 (Hsa)
- LOC100498223 (mucin-2): marker via orthology, IEA based on MUC2 (Hsa)
- LOC100498375 (mucin-2): marker via orthology, IEA based on MUC2 (Hsa)
- LOC105948365 (uncharacterized LOC105948365): implicated via orthology, IEA based on IL4R (Hsa)
- muc1 (mucin 1, cell surface associated): marker via orthology, IEA based on MUC1 (Hsa)
- muc2 (mucin 2, oligomeric mucus/gel-forming): marker via orthology, IEA based on MUC2 (Hsa)
- muc4.2 (mucin 4 gene 2): marker via orthology, IEA based on MUC4 (Hsa)
- pla2g2d (phospholipase A2 group IID): marker via orthology, IEA based on PLA2G2A (Hsa)
- tlr9 (toll like receptor 9): marker via orthology, IEA based on TLR9 (Hsa)
- tnc (tenascin C): implicated via orthology, IEA based on TNC (Hsa)
